Organism: Mus musculus
Source: Alliance of Genome Resources disease annotations
Evidence codes: IEA electronic annotation

Associated genes (27):
- Col3a1 (collagen, type III, alpha 1): marker via orthology, IEA based on Col3a1 (Rno)
- H2-Ab1 (histocompatibility 2, class II antigen A, beta 1): implicated via orthology, IEA based on HLA-DQB1 (Hsa)
- Col1a1 (collagen, type I, alpha 1): marker via orthology, IEA based on Col1a1 (Rno)
- Il10 (interleukin 10): implicated via orthology, IEA based on IL10 (Hsa)
- Gapdh (glyceraldehyde-3-phosphate dehydrogenase): marker via orthology, IEA based on Gapdh (Rno)
- Cd36 (CD36 molecule): marker via orthology, IEA based on CD36 (Hsa)
- Zeb1 (zinc finger E-box binding homeobox 1): marker via orthology, IEA based on Zeb1 (Rno)
- Cd209c (CD209c antigen): marker via orthology, IEA based on CD209 (Hsa)
- Cd209d (CD209d antigen): marker via orthology, IEA based on CD209 (Hsa)
- Cd209b (CD209b antigen): marker via orthology, IEA based on CD209 (Hsa)
- Inhba (inhibin beta-A): marker via orthology, IEA based on Inhba (Rno)
- Lef1 (lymphoid enhancer binding factor 1): marker via orthology, IEA based on Lef1 (Rno)
- Socs1 (suppressor of cytokine signaling 1): marker via orthology, IEA based on Socs1 (Rno)
- Cd209e (CD209e antigen): marker via orthology, IEA based on CD209 (Hsa)
- Gapdhrt (glyceraldehyde-3-phosphate dehydrogenase, retrotransposed): marker via orthology, IEA based on Gapdh (Rno)
- Snai1 (snail family zinc finger 1): marker via orthology, IEA based on Snai1 (Rno)
- H2-Aa (histocompatibility 2, class II antigen A, alpha): implicated via orthology, IEA based on HLA-DQA1 (Hsa)
- Igf1 (insulin-like growth factor 1): marker via orthology, IEA based on IGF1 (Hsa)
- Mmp9 (matrix metallopeptidase 9): marker via orthology, IEA based on MMP9 (Hsa)
- Twist1 (twist basic helix-loop-helix transcription factor 1): marker via orthology, IEA based on Twist1 (Rno)
- Zeb2 (zinc finger E-box binding homeobox 2): marker via orthology, IEA based on Zeb2 (Rno)
- Cd209a (CD209a antigen): marker via orthology, IEA based on CD209 (Hsa)
- H2-Eb2 (histocompatibility 2, class II antigen E beta2): implicated via orthology, IEA based on HLA-DRB1 (Hsa)
- Acta2 (actin alpha 2, smooth muscle, aorta): marker via orthology, IEA based on Acta2 (Rno)
- Gapdhrt2 (glyceraldehyde-3-phosphate dehydrogenase, retrotransposed 2): marker via orthology, IEA based on Gapdh (Rno)
- H2-Eb1 (histocompatibility 2, class II antigen E beta): implicated via orthology, IEA based on HLA-DRB1 (Hsa)
- Bax (BCL2-associated X protein): marker via orthology, IEA based on Bax (Rno)

Further genes annotated to more specific terms (4):
- Vcam1 (vascular cell adhesion molecule 1)
- Icam1 (intercellular adhesion molecule 1)
- Sele (selectin, endothelial cell)
- Gsn (gelsolin)

Disease: rheumatic heart disease
A heart valve disease that is characterized by repeated inflammation with fibrinous repair caused by an autoimmune reaction to Group A beta-hemolytic streptococci (GAS) that results in valvular damage. The cardinal anatomic changes of the valve include leaflet thickening, commissural fusion, and shortening and thickening of the tendinous cords.
Identifier: DOID:0050827
Synonyms: Bouillaud's Disease; Bouillaud disease; Bouillauds Disease; rheumatic carditis; rheumatic heart diseases
Parent terms: is a rheumatic fever; is a heart valve disease
Child terms with annotated genes: rheumatic myocarditis (4)
